# PMC7538181 F1

Organism: Homo sapiens
Source: Enrichr library PFOCR Pathways 2023
Set type: genes read from a pathway figure of a published paper
Resource: https://pfocr.wikipathways.org/

Genes (29):
TCF3, BCL6, CCND3, IRF8, IRF4, STAT6, TLR9, CDKN2A, MEF2B, E2F1, CDKN1B, MYC, ID3, IL6, CDKN1A, MEF2C, CD40, IL21R, EZH2, BCL2L1, CCND2, SLAMF1, STAT3, BCR, LYN,
IL4R, TCF4, MAK, SYK

Study: PMC7538181
